# Quetiapine fumarate

Organism: Homo sapiens
Source: DSigDB
Evidence: PubChem bioassay activity

Targets (6):
- ABHD5 (abhydrolase domain containing 5, lysophosphatidic acid acyltransferase)
- CHRM4 (cholinergic receptor muscarinic 4)
- DRD1 (dopamine receptor D1)
- DRD3 (dopamine receptor D3)
- ESR1 (estrogen receptor 1): Potency 33.4915 uM
- PLIN5 (perilipin 5)
